Organism: Homo sapiens
Source: Human Phenotype Ontology gene annotations

Genes with this phenotype in their diseases (138):
- ATP6V0C (ATPase H+ transporting V0 subunit c): epilepsy, early-onset, 3, with or without developmental delay (OMIM:620465, 2/2)
- ACSF3 (acyl-CoA synthetase family member 3): Combined malonic and methylmalonic acidemia (ORPHA:289504, occasional)
- TCP1 (t-complex 1): intellectual developmental disorder with polymicrogyria and seizures (OMIM:621021, 1/1)
- TLR3 (toll like receptor 3): Herpes simplex virus encephalitis (ORPHA:1930, occasional)
- EEFSEC (eukaryotic elongation factor, selenocysteine-tRNA specific): neurodevelopmental disorder with progressive spasticity and brain abnormalities (OMIM:621102, 4/9)
- NPRL2 (NPR2 like, GATOR1 complex subunit): Familial focal epilepsy with variable foci (ORPHA:98820, occasional)
- GTF3C3 (general transcription factor IIIC subunit 3): neurodevelopmental disorder with dysmorphic facies, brain anomalies, and seizures (OMIM:621201, 1/1)
- KLHL20 (kelch like family member 20): neurodevelopmental disorder with early-onset seizures, facial dysmorphism, and behavioral abnormalities (OMIM:621390, 2/2)
- ZFHX3 (zinc finger homeobox 3): idiopathic generalized epilepsy 20 (OMIM:621500, 4/8)
- PNPLA8 (patatin like domain 8, phospholipase A2): mitochondrial myopathy-lactic acidosis-deafness syndrome (OMIM:251950, 1/1)
- GAL (galanin and GMAP prepropeptide): familial temporal lobe epilepsy 8 (OMIM:616461, 2/2)
- GNB1 (G protein subunit beta 1): Global developmental delay-neuro-ophthalmological abnormalities-seizures-intellectual disability syndrome (ORPHA:488613, occasional); intellectual developmental disorder, autosomal dominant 42 (OMIM:616973, 3/13)
- BRAT1 (BRCA1 associated ATM activator 1): neurodevelopmental disorder with cerebellar atrophy and with or without seizures (OMIM:618056, 1/1)
- RNU12 (RNA, U12 small nuclear): autosomal recessive spinocerebellar ataxia 33 (OMIM:620208, 1/6)
- TANGO2 (transport and golgi organization 2 homolog): Recurrent metabolic encephalomyopathic crises-rhabdomyolysis-cardiac arrhythmia-intellectual disability syndrome (ORPHA:480864, occasional)
- KMT2D (lysine methyltransferase 2D): Kabuki syndrome 1 (OMIM:147920, 1/1)
- LGI4 (leucine rich repeat LGI family member 4): arthrogryposis multiplex congenita 1, neurogenic, with myelin defect (OMIM:617468, 1/1)
- ATP1A3 (ATPase Na+/K+ transporting subunit alpha 3): developmental and epileptic encephalopathy 99 (OMIM:619606, 2/16)
- ARHGEF9 (Cdc42 guanine nucleotide exchange factor 9): Hyperekplexia-epilepsy syndrome (ORPHA:163985, frequent); developmental and epileptic encephalopathy, 8 (OMIM:300607, 1/2)
- HTT (huntingtin): Lopes-Maciel-Rodan syndrome (OMIM:617435, 1/1)
- CIC (capicua transcriptional repressor): intellectual developmental disorder, autosomal dominant 45 (OMIM:617600, 1/5)
- COQ4 (coenzyme Q4): neonatal encephalomyopathy-cardiomyopathy-respiratory distress syndrome (OMIM:616276, 1/1)
- GJC2 (gap junction protein gamma 2): leukodystrophy, hypomyelinating, 2 (OMIM:608804, 3/5)
- CRIPT (CXXC repeat containing interactor of PDZ3 domain): Rothmund-Thomson syndrome type 3 (OMIM:615789)
- TSC1 (TSC complex subunit 1): Focal Cortical Dysplasia of Taylor (OMIM:607341)
- LGI1 (leucine rich glioma inactivated 1): epilepsy, familial temporal lobe, 1 (OMIM:600512, 6/18)
- SCN3A (sodium voltage-gated channel alpha subunit 3): epilepsy, familial focal, with variable foci 4 (OMIM:617935, 2/4); Familial focal epilepsy with variable foci (ORPHA:98820, occasional)
- BAIAP2 (BAR/IMD domain containing adaptor protein 2): developmental and epileptic encephalopathy 120 (OMIM:621468, 1/1)
- SLC12A5 (solute carrier family 12 member 5): Epilepsy of infancy with migrating focal seizures (ORPHA:293181, frequent)
- CACNA1D (calcium voltage-gated channel subunit alpha1 D): Primary hyperaldosteronism-seizures-neurological abnormalities syndrome (ORPHA:369929, frequent)
- UGGT1 (UDP-glucose glycoprotein glucosyltransferase 1): Congenital disorder of glycosylation, type IICC (OMIM:621381, 1/1)
- EPM2A (EPM2A glucan phosphatase, laforin): Lafora disease (ORPHA:501, occasional)
- TSC2 (TSC complex subunit 2): Focal Cortical Dysplasia of Taylor (OMIM:607341)
- PPOX (protoporphyrinogen oxidase): variegate porphyria, childhood-onset (OMIM:620483, 1/1)
- CAMK2B (calcium/calmodulin dependent protein kinase II beta): intellectual developmental disorder, autosomal dominant 54 (OMIM:617799, 1/10)
- MTOR (mechanistic target of rapamycin kinase): Focal Cortical Dysplasia of Taylor (OMIM:607341)
- FBXL4 (F-box and leucine rich repeat protein 4): mitochondrial DNA depletion syndrome 13 (OMIM:615471, 2/38)
- SLC32A1 (solute carrier family 32 member 1): Genetic epilepsy with febrile seizure plus (ORPHA:36387, very rare); developmental and epileptic encephalopathy 114 (OMIM:620774, 3/4)
- OPHN1 (oligophrenin 1): X-linked intellectual disability-cerebellar hypoplasia syndrome (ORPHA:137831, frequent)
- SPTAN1 (spectrin alpha, non-erythrocytic 1): DEVELOPMENTAL DELAY WITH OR WITHOUT EPILEPSY (OMIM:620540, 1/21)
- GAMT (guanidinoacetate N-methyltransferase): Guanidinoacetate methyltransferase deficiency (ORPHA:382, occasional)
- GNAI1 (G protein subunit alpha i1): neurodevelopmental disorder with hypotonia, impaired speech, and behavioral abnormalities (OMIM:619854, 4/23)
- NSD1 (nuclear receptor binding SET domain protein 1): Sotos syndrome (ORPHA:821, occasional)
- DOCK7 (dedicator of cytokinesis 7): Early-onset epileptic encephalopathy-cortical blindness-intellectual disability-facial dysmorphism syndrome (ORPHA:411986, occasional); developmental and epileptic encephalopathy, 23 (OMIM:615859, 1/3)
- CLN8 (CLN8 transmembrane ER and ERGIC protein): neuronal ceroid lipofuscinosis 8 northern epilepsy variant (OMIM:610003); Northern epilepsy (ORPHA:1947, occasional)
- KCNQ5 (potassium voltage-gated channel subfamily Q member 5): intellectual developmental disorder, autosomal dominant 46 (OMIM:617601, 1/4)
- PPFIBP1 (PPFIB scaffold protein 1): neurodevelopmental disorder with seizures, microcephaly, and brain abnormalities (OMIM:620024, 1/16)
- PIGA (phosphatidylinositol glycan anchor biosynthesis class A): Epilepsy of infancy with migrating focal seizures (ORPHA:293181, frequent)
- HID1 (HID1 domain containing): developmental and epileptic encephalopathy 105 with hypopituitarism (OMIM:619983, 4/7)
- ATXN10 (ataxin 10): Spinocerebellar ataxia type 10 (ORPHA:98761, occasional)
- TBK1 (TANK binding kinase 1): Herpes simplex virus encephalitis (ORPHA:1930, occasional)
- DNM1L (dynamin 1L): DNM1L-related encephalopathy due to mitochondrial and peroxisomal fission defect (ORPHA:330050, occasional)
- GABRD (gamma-aminobutyric acid type A receptor subunit delta): Genetic epilepsy with febrile seizure plus (ORPHA:36387, very rare)
- MAST3 (microtubule associated serine/threonine kinase 3): developmental and epileptic encephalopathy 108 (OMIM:620115, 5/11)
- CNTNAP2 (contactin associated protein 2): cortical dysplasia-focal epilepsy syndrome (OMIM:610042, 18/18)
- CPA6 (carboxypeptidase A6): Genetic epilepsy with febrile seizure plus (ORPHA:36387, very rare); familial temporal lobe epilepsy 5 (OMIM:614417, 1/4); febrile seizures, familial, 11 (OMIM:614418, 1/4)
- MSL2 (MSL complex subunit 2): Karayol-Borroto-Haghshenas neurodevelopmental syndrome (OMIM:620985, 1/1)
- KCNT1 (potassium sodium-activated channel subfamily T member 1): Epilepsy of infancy with migrating focal seizures (ORPHA:293181, frequent)
- ITPR1 (inositol 1,4,5-trisphosphate receptor type 1): spinocerebellar ataxia type 29 (OMIM:117360, 2/4)
- HCN1 (hyperpolarization activated cyclic nucleotide gated potassium channel 1): Genetic epilepsy with febrile seizure plus (ORPHA:36387, very rare)
- MYT1L (myelin transcription factor 1 like): intellectual developmental disorder, autosomal dominant 39 (OMIM:616521, 1/9)
- AP2M1 (adaptor related protein complex 2 subunit mu 1): intellectual developmental disorder 60 with seizures (OMIM:618587, 1/4)
- HIVEP2 (HIVEP zinc finger 2): intellectual developmental disorder, autosomal dominant 43 (OMIM:616977, 1/1)
- PCDH19 (protocadherin 19): Dravet syndrome (ORPHA:33069, frequent)
- VPS11 (VPS11 core subunit of CORVET and HOPS complexes): leukodystrophy, hypomyelinating, 12 (OMIM:616683)
- SCN1B (sodium voltage-gated channel beta subunit 1): Genetic epilepsy with febrile seizure plus (ORPHA:36387, very rare); Dravet syndrome (ORPHA:33069, frequent)
- RNU5B-1 (RNA, U5B small nuclear 1): neurodevelopmental disorder with seizures and joint laxity (OMIM:621302, 1/1)
- RNU2-2 (RNA, U2 small nuclear 2): developmental and epileptic encephalopathy 119 (OMIM:621304, 1/1)
- ATP6V1B2 (ATPase H+ transporting V1 subunit B2): DOORS syndrome (ORPHA:79500, frequent)
- NPRL3 (NPR3 like, GATOR1 complex subunit): Familial focal epilepsy with variable foci (ORPHA:98820, occasional)
- GABRA3 (gamma-aminobutyric acid type A receptor subunit alpha3): epilepsy, X-linked 2, with or without impaired intellectual development and dysmorphic features (OMIM:301091, 2/22)
- TRAF3 (TNF receptor associated factor 3): Herpes simplex virus encephalitis (ORPHA:1930, occasional)
- MICAL1 (microtubule associated monooxygenase, calponin and LIM domain containing 1): epilepsy, familial temporal lobe, 1 (OMIM:600512, 6/18)
- PAFAH1B1 (platelet activating factor acetylhydrolase 1b regulatory subunit 1): Lissencephaly due to LIS1 mutation (ORPHA:95232, occasional)
- STRADA (STE20 related adaptor alpha): Polyhydramnios-megalencephaly-symptomatic epilepsy syndrome (ORPHA:500533, occasional)
- KCNB1 (potassium voltage-gated channel subfamily B member 1): developmental and epileptic encephalopathy, 26 (OMIM:616056, 1/3)
- SLC31A1 (solute carrier family 31 member 1): neurodegeneration and seizures due to copper transport defect (OMIM:620306, 2/2)
- SCN1A (sodium voltage-gated channel alpha subunit 1): developmental and epileptic encephalopathy, 6A (OMIM:607208, 1/7); Epilepsy of infancy with migrating focal seizures (ORPHA:293181, frequent); Genetic epilepsy with febrile seizure plus (ORPHA:36387, very rare); 1 more
- STXBP1 (syntaxin binding protein 1): STXBP1-related developmental and epileptic encephalopathy (ORPHA:599373, occasional)
- CACNA1A (calcium voltage-gated channel subunit alpha1 A): developmental and epileptic encephalopathy, 42 (OMIM:617106, 1/5)
- GNAO1 (G protein subunit alpha o1): neurodevelopmental disorder with involuntary movements (OMIM:617493, 3/4)
- CNTN2 (contactin 2): epilepsy, familial adult myoclonic, 5 (OMIM:615400, 4/5)
- SUPT16H (SPT16 homolog, facilitates chromatin remodeling subunit): neurodevelopmental disorder with dysmorphic facies and thin corpus callosum (OMIM:619480, 1/5)
- RELN (reelin): epilepsy, familial temporal lobe, 1 (OMIM:600512, 6/18)
- AGO1 (argonaute RISC component 1): neurodevelopmental disorder with language delay and behavioral abnormalities, with or without seizures (OMIM:620292, 1/1)
- ATP6V0A1 (ATPase H+ transporting V0 subunit a1): developmental and epileptic encephalopathy 104 (OMIM:619970, 2/2)
- SCN9A (sodium voltage-gated channel alpha subunit 9): Genetic epilepsy with febrile seizure plus (ORPHA:36387, very rare); Dravet syndrome (ORPHA:33069, frequent)
- DNM1 (dynamin 1): developmental and epileptic encephalopathy, 31A (OMIM:616346, 2/5)
- GRIK2 (glutamate ionotropic receptor kainate type subunit 2): neurodevelopmental disorder with impaired language and ataxia and with or without seizures (OMIM:619580, 1/11)
- CASR (calcium sensing receptor): epilepsy, idiopathic generalized, susceptibility to, 8 (OMIM:612899, 2/9)
- SCN2A (sodium voltage-gated channel alpha subunit 2): Epilepsy of infancy with migrating focal seizures (ORPHA:293181, frequent); Self-limited infantile epilepsy (ORPHA:306, frequent); Genetic epilepsy with febrile seizure plus (ORPHA:36387, very rare); 2 more
- CDH2 (cadherin 2): agenesis of corpus callosum, cardiac, ocular, and genital syndrome (OMIM:618929, 1/8)
- GABRA1 (gamma-aminobutyric acid type A receptor subunit alpha1): Dravet syndrome (ORPHA:33069, frequent); developmental and epileptic encephalopathy, 19 (OMIM:615744, 5/5)
- GRIN1 (glutamate ionotropic receptor NMDA type subunit 1): neurodevelopmental disorder with or without hyperkinetic movements and seizures, autosomal dominant (OMIM:614254, 2/6)
- NUS1 (NUS1 dehydrodolichyl diphosphate synthase subunit): intellectual developmental disorder, autosomal dominant 55, with seizures (OMIM:617831, 1/3)
- MACF1 (microtubule actin crosslinking factor 1): lissencephaly 9 with complex brainstem malformation (OMIM:618325, 3/9)
- SCN8A (sodium voltage-gated channel alpha subunit 8): Self-limited infantile epilepsy (ORPHA:306, frequent); seizures, benign familial infantile, 5 (OMIM:617080, 3/16)
- SLC25A22 (solute carrier family 25 member 22): Epilepsy of infancy with migrating focal seizures (ORPHA:293181, frequent)
- GRIN2A (glutamate ionotropic receptor NMDA type subunit 2A): Developmental and epileptic encephalopathy with spike-wave activation in sleep (ORPHA:725, frequent); Landau-Kleffner syndrome (ORPHA:98818, occasional); epilepsy, focal, with speech disorder and with or without impaired intellectual development (OMIM:245570, 4/33)
- TMEM63B (transmembrane protein 63B): developmental and epileptic encephalopathy 118 (OMIM:621250, 9/9)
- CLCN4 (Cl-/H+ antiporter 4): intellectual disability, X-linked 49 (OMIM:300114, 1/1); CLCN4-related X-linked intellectual disability syndrome (ORPHA:485350, occasional)
- KCNC2 (potassium voltage-gated channel subfamily C member 2): developmental and epileptic encephalopathy 103 (OMIM:619913, 3/8)
- POGZ (pogo transposable element derived with ZNF domain): White-Sutton syndrome (ORPHA:468678, very rare); intellectual disability-microcephaly-strabismus-behavioral abnormalities syndrome (OMIM:616364, 1/5)
- CEP85L (centrosomal protein 85L): lissencephaly 10 (OMIM:618873, 6/12)
- TRIM8 (tripartite motif containing 8): focal segmental glomerulosclerosis and neurodevelopmental syndrome (OMIM:619428, 1/5)
- KDM6B (lysine demethylase 6B): neurodevelopmental disorder with coarse facies and mild distal skeletal abnormalities (OMIM:618505, 1/12)
- CRELD1 (CRELD disulfide isomerase 1): Jeffries-Lakhani neurodevelopmental syndrome (OMIM:620771, 1/18)
- STX1B (syntaxin 1B): generalized epilepsy with febrile seizures plus, type 9 (OMIM:616172, 4/29); Genetic epilepsy with febrile seizure plus (ORPHA:36387, very rare)
- FIG4 (FIG4 phosphoinositide 5-phosphatase): bilateral parasagittal parieto-occipital polymicrogyria (OMIM:612691, 6/6); Bilateral parasagittal parieto-occipital polymicrogyria (ORPHA:208441, occasional)
- RERE (arginine-glutamic acid dipeptide repeats): neurodevelopmental disorder with or without anomalies of the brain, eye, or heart (OMIM:616975, 1/1)
- VPS35L (VPS35 endosomal protein sorting factor like): Ritscher-Schinzel syndrome 3 (OMIM:619135, 1/1)
- UBR5 (ubiquitin protein ligase E3 component n-recognin 5): neurodevelopmental disorder with speech delay and behavioral abnormalities (OMIM:621372, 1/26)
- ZNFX1 (zinc finger NFX1-type containing 1): immunodeficiency 91 and hyperinflammation (OMIM:619644, 1/4)
- TBC1D24 (TBC1 domain family member 24): Epilepsy of infancy with migrating focal seizures (ORPHA:293181, frequent); DOORS syndrome (ORPHA:79500, frequent)
- GNB2 (G protein subunit beta 2): neurodevelopmental disorder with hypotonia and dysmorphic facies (OMIM:619503, 1/1)
- ADGRV1 (adhesion G protein-coupled receptor V1): Genetic epilepsy with febrile seizure plus (ORPHA:36387, very rare)
- KCNQ3 (potassium voltage-gated channel subfamily Q member 3): Self-limited infantile epilepsy (ORPHA:306, frequent)
- NHLRC1 (NHL repeat containing E3 ubiquitin protein ligase 1): Lafora disease 2 (OMIM:620681, 1/22); Lafora disease (ORPHA:501, occasional)
- GRIN2B (glutamate ionotropic receptor NMDA type subunit 2B): intellectual developmental disorder, autosomal dominant 6, with or without seizures (OMIM:613970, 1/1)
- KCNQ2 (potassium voltage-gated channel subfamily Q member 2): Epilepsy of infancy with migrating focal seizures (ORPHA:293181, frequent); Self-limited infantile epilepsy (ORPHA:306, frequent)
- GABBR2 (gamma-aminobutyric acid type B receptor subunit 2): developmental and epileptic encephalopathy, 59 (OMIM:617904, 1/2)
- PEX1 (peroxisomal biogenesis factor 1): peroxisome biogenesis disorder 1A (Zellweger) (OMIM:214100, 1/1)
- DEPDC5 (DEP domain containing 5, GATOR1 subcomplex subunit): Familial focal epilepsy with variable foci (ORPHA:98820, occasional)
- UNC13A (unc-13 homolog A): neurodevelopmental disorder with speech delay, movement abnormalities, and seizures (OMIM:621456, 2/2)
- LRP5 (LDL receptor related protein 5): osteoporosis-pseudoglioma syndrome (OMIM:259770, 1/5)
- UNC93B1 (unc-93B1 regulator of TLR signaling): Herpes simplex virus encephalitis (ORPHA:1930, occasional)
- TGFB1 (transforming growth factor beta 1): inflammatory bowel disease, immunodeficiency, and encephalopathy (OMIM:618213, 2/3)
- APC2 (APC regulator of Wnt signaling pathway 2): Sotos syndrome (ORPHA:821, occasional)
- PRRT2 (proline rich transmembrane protein 2): Self-limited infantile epilepsy (ORPHA:306, frequent); seizures, benign familial infantile, 2 (OMIM:605751, 21/60); Genetic epilepsy with febrile seizure plus (ORPHA:36387, very rare)
- FGFR3 (fibroblast growth factor receptor 3): severe achondroplasia-developmental delay-acanthosis nigricans syndrome (OMIM:616482, 1/3)
- TICAM1 (TIR domain containing adaptor molecule 1): Herpes simplex virus encephalitis (ORPHA:1930, occasional)
- GABRG2 (gamma-aminobutyric acid type A receptor subunit gamma2): Genetic epilepsy with febrile seizure plus (ORPHA:36387, very rare); Dravet syndrome (ORPHA:33069, frequent); developmental and epileptic encephalopathy, 74 (OMIM:618396, 3/8)
- FGF13 (fibroblast growth factor 13): developmental and epileptic encephalopathy, 90 (OMIM:301058, 1/7); Genetic epilepsy with febrile seizure plus (ORPHA:36387, very rare)
- PLCB1 (phospholipase C beta 1): Epilepsy of infancy with migrating focal seizures (ORPHA:293181, frequent)
- KDM6A (lysine demethylase 6A): Kabuki syndrome 1 (OMIM:147920, 1/1)
- CNKSR2 (connector enhancer of kinase suppressor of Ras 2): intellectual developmental disorder, X-linked, syndromic, Houge type (OMIM:301008, 1/1)
- FMN2 (formin 2): intellectual developmental disorder, autosomal recessive 47 (OMIM:616193, 2/5)
- PPP2R5C (protein phosphatase 2 regulatory subunit B'gamma): Houge-Janssens syndrome 4 (OMIM:621185, 2/5)

Further genes annotated to more specific terms (4):
KCNH5, OTUD7A, LAMC3, CACNA2D1

Phenotype: Focal impaired awareness seizure
Focal impaired awareness seizure (or focal seizure with impaired or lost awareness) is a type of focal-onset seizure characterized by some degree (which may be partial) of impairment of the person's awareness of themselves or their surroundings at any point during the seizure.
Identifier: HP:0002384
Synonyms: Complex focal seizures; Complex partial seizure; Complex partial seizures; Dyscognitive seizures; Focal dyscognitive seizure; Focal impaired awareness seizures
Parent terms: is a Focal-onset seizure; is a Dialeptic seizure
Child terms with annotated genes: Focal impaired awareness motor seizure (4); Focal impaired awareness non-motor seizure (6)
